Organism: Homo sapiens
Source: ChIP-Atlas target genes
Method: ChIP-seq peaks within 1 kb of the transcription start site, averaged over public experiments; at most 1,000 genes are listed

Genes ranked by mean peak score (1000):
CYP51A1, KCTD6, SLC39A13, ZZZ3, TYROBP, LNPEP, CCDC88A, FRA10AC1, CENPC, RNF149, LST1, CHIC2, NOTCH2NLA, NOTCH2NLC, NIBAN3, RPS6KA1, LAPTM5, MRPL34, SVIP, NOTCH2, PPM1A, NOTCH2NLB, ARSG, SEC14L1, CCPG1,
PIERCE2, RASSF2, ANPEP, KAZALD1, OGG1, MYL12A, CNIH1, SKIL, TRMT6, MCM8, SYNJ1, VPS37C, SETX, RPL10A, RFESD, KRI1, WDR41, ODAD1, NCOA3, GNA13, MSL2, RPL36AL, MGAT2, TTLL12, HYLS1,
SNAPC3, NFE2L1, CTTN, STOM, CKAP2, STXBP5, FNTA, SDE2, SH3BP2, NBN, BTRC, ARHGAP4, COXFA4, GPT2, MDC1, IGFBP7, RAC2, RNF125, BPI, ELF2, NBEAL2, MARCHF7, ROCK1, STRADA, SECISBP2,
MYCBP2, MTMR4, PRMT3, SIRT1, GFUS, ZCCHC3, EEIG2, DDX42, CCDC47, RASAL2, RNF139, AP1S2, ZNF341, ESCO1, CORO6, GTF2A2, TSC22D2, RNF141, PSD4, DCP1B, PDAP1, BUD31, ULK4, DENND2D, PPP1CC,
MTMR12, ZBED4, RNF19A, CD244, ADCY7, BBS2, ASNS, TPD52L2, BIN2, SIGLEC6, SLC26A11, SGSH, KAT6B, MYLIP, DDX19B, AARS1, ELK3, ZNF787, TGFB1, FAM76B, CEP57, THUMPD3, MGAT1, IL17RE, CTDP1,
MRPL38, VTA1, NMBR, AP2A2, STAT1, S100B, C11orf24, ANAPC11, ALYREF, DENND4B, SYNRG, SPAG4, RNF168, GBGT1, SEH1L, RAP1GAP2, SIPA1, CYB561, C3orf86P, CBFA2T3, ZNF398, ZBED5, HHEX, DHTKD1, TRAM1,
RAB37, ZGPAT, ARFRP1, MC1R, RWDD3, SSX2IP, CYP20A1, MARCHF3, MPG, ITGA4, ARID5A, PPP1R16B, VAV1, DCLRE1C, EXOSC4, TFAM, RASSF5, PLEK, TPM3, SRD5A3, PJA2, PPP6R1, MED14, RAB24, PRELID1,
ANKRD13D, CFLAR, CXCR3, TRPM2, DIAPH1, AMD1, NUF2, SRSF5, GLS, TMBIM4, CDK19, WT1, MYO1G, NINJ2, GCFC2, CEP135, SLCO4C1, MALT1, SDHAF2, CPSF7, ATP6V0A2, ARHGAP22, ARHGAP30, OSBPL8, PCMT1,
CCDC6, RAB4B, UCHL5, RO60, FHIP1A, PTEN, KLLN, DYNLT2B, RAB39A, TPR, ODR4, SDCCAG8, CEP170, MOB3A, IZUMO4, ADAM17, METTL23, JMJD6, AIF1, TACC1, STT3B, ZDHHC4, UBA6, ARHGAP25, ZBTB18,
CERS5, MRPS23, ADGRE2, ITGA2B, FBXO31, PIKFYVE, LATS1, RPS3A, USP9X, SLC33A2, MAP1LC3B, NFU1, IGF2BP3, DBNDD1, RASSF7, LMNTD2, DHRS4, NSFL1C, VAMP8, CEP63, ANAPC13, CLDN12, UBTD1, MMS19, H6PD,
MTG1, WDFY4, WASL, KEAP1, CNPY3, RGS14, CHPF2, NFKBIA, DOHH, PARVG, RCN2, ATP2B4, CHST11, SPN, ARHGEF18, AOAH, MPC1, DPY19L4, SPAG9, MLEC, FSCN3, RNFT1, PARP1, FAM120B, UHRF2,
IL6R, MTRNR2L8, SPCS1, GLT8D1, KANSL1L, ZBTB45, SLC16A7, RANBP9, SLC3A2, PPIA, CAMK1D, ZNF584, ZNF25, RRM2B, ZYG11B, PKM, TRERF1, YIF1B, SLC29A3, C20orf203, MAD1L1, DYNC1H1, SNX3, GSK3B, F2RL3,
RUNX1, NEK3, CDK13, C18orf32, ADIPOR2, NTMT1, HCFC1, RGL4, ZNF408, ARHGAP1, ZFP69B, STARD10, ESYT2, TMEM65, USP3, CAP1, TM7SF3, TRNT1, ATP8A1, REPIN1, GALNT7, USP14, DHRS4L2, ICAM3, RASA1,
CALR, TNFRSF10A, SKI, MTRNR2L2, RIMBP3, FAM8A1, DNMT3A, OCSTAMP, GFI1, LRFN4, DYNC2H1, IDE, DDHD1, ITGAM, APBB1IP, TDRKH, API5, RWDD2A, PGM3, RIMBP3C, RIMBP3B, PKIG, PAK1, ZNF627, RBM6,
CCL4L2, TRPC1, NFE2L2, PLAUR, SLC25A51, CD55, RASSF1, SYNM, NDFIP2, ADI1, PIK3R2, TREML2, NMB, HERC5, CSGALNACT2, TXNL4A, RBFA, SH3TC1, B3GALNT2, ARNT, ARL6IP1, HES1, SLC50A1, PRELID3A, MYL12B,
FAF2, TMTC4, TOR1B, PLEKHO2, PRKAG1, RAB3GAP1, NR1D2, NKIRAS1, CSK, GPR146, TSPAN32, C11orf21, UBE2L3, CLOCK, PSTPIP1, OSM, TIPE2, ZNF687, MRPL53, HMGA1, BRPF1, PCM1, YPEL1, RASAL3, PLBD2,
CPLX2, RASGRP2, MCMBP, FAM193A, ESR2, KRAS, NDUFAF3, DALRD3, CTSG, GCSAML, ZMAT3, SAYSD1, PYROXD1, NBPF1, BMP1, NPEPPS, CDC50A, TRIM13, BHLHE40, MRPS18C, HELQ, SELENOH, ZNF367, ZNF821, PEAK3,
INTS4, CTSC, ELL2, NFKBID, HCST, ABI1, KDM7A, VPS8, USPL1, HMGB1, MEMO1, RPL39L, OXR1, SESN3, UPF3A, PRSS57, RASGRP4, SEPTIN7, CEBPG, SLC35E2A, NCKAP5L, HCK, PHF12, KCNAB2, CDKN2AIP,
TRIB1, EIF1B, TIGAR, PISD, ZC4H2, DNAJB2, ICAM1, ATF7IP, COQ2, PGM2, POR, MAP1LC3B2, TLK1, CSRNP1, OTULIN, ASXL2, GPR137, NPC1, JPT2, SEPTIN9, PTPN12, BZW1, SERF2, ELL3, TMEM60,
PHTF2, MTMR9, BMP2K, GBE1, ZNF529, TRIAP1, PKN2, FBXO41, SYPL1, PIM1, MED23, MAFA, JMJD1C, HELZ2, PACSIN2, RIMOC1, PIK3R1, PRKRA, PJVK, TOP2B, ZNF397, SPAG8, MPPE1, CAMP, TMEM237,
SRSF2, MFSD11, ZBTB2, MSH3, DHFR, ANKAR, ANXA4, AAK1, MPO, EHBP1, CLCC1, MAP3K8, IQGAP2, DMTF1, SMIM14, ETV6, PRMT2IP, REEP3, SIRT5, HSPA4L, PYM1, ZNRF2, CPNE2, SLC35E2B, HPF1,
RAB5A, EFHB, PRKAA1, RPAP3, RXRA, RBM43, NIBAN2, TAB2, UBE2S, ATP2A3, SFT2D3, PRRC2A, RNF44, ADGRG5, KLF13, DNAH7, GALNT3, BOD1L1, ETFDH, C4orf46, LGALS12, ZNF32, TIMM17A, LTN1, THOC1,
TMEM121B, POFUT2, PCYT1A, PPP1R12A, CREM, BCDIN3D, PRDM1, MLLT11, CDC42SE1, OR1E2, KBTBD2, STK4, EXOC5, AP5M1, ENOSF1, RMC1, CCDC15, TOM1, DHX9, RAD52, SMAP1, LY6E, CEP43, PPP3CB, ANXA2R,
SPATC1, ATP9B, SP3, YWHAG, HCFC2, GLT8D2, SIKE1, CXorf58, YY1AP1, REEP4, DAP3, SPATC1L, RAP1GDS1, LAIR1, MARCHF6, PSMG1, MAD2L1BP, TKFC, DDB1, LRRC42, IFT25, PLEC, DUSP14, TUBG1, RETREG3,
USP32, STK40, STAMBPL1, ICE2, LPIN2, ACSL1, CDPF1, TAF1B, SLC35B3, ARL4A, SSU72, ANKRD29, SPNS3, REST, ANKRD28, ODC1, TBKBP1, RHEB, SQLE, PIP4P1, GAN, ZNF318, SOD2, FBXO8, CEP44,
CNNM3, LOC388282, GXYLT1, PIAS2, KATNAL2, GCLM, FADS2, FADS1, MAGEF1, HS1BP3, MATCAP2, ANLN, PI16, VPS29, RAD9B, ABHD12, TSG101, HDAC5, STK32C, LRRC27, PRKD2, SOS2, SESN1, PABPC1, B4GALT1,
LYST, ANKRD36, EFCAB13, WTAP, TOB1, TUBA1B, SNAP29, PI4KA, FKBP5, TSPAN14, DOCK11, LDLRAD4, C6orf62, STYK1, PPT1, RSU1, STX7, MADD, GEMIN7, SLC67A1, RCOR1, BANK1, ST3GAL1, ATG4C, METTL21A,
LIMD2, UXS1, CEP112, PPM1K, DSTYK, FUNDC2, BCAP31, ABCD1, LSM5, AVL9, CEP57L1, OLFM2, FAM217B, SEMA3D, NFRKB, UBALD2, KMT2C, YWHAZ, SYCP2, PHF13, TRAF6, RBSN, RAG1, MAP3K14, LMBR1,
FBXW7, USP6NL, FBXO6, FBXL17, NFX1, TPT1, OST4, ABRAXAS1, EHD3, CAPN14, RBPJ, ZNF302, USF3, NUCB2, STING1, ZNF518A, LGALS2, ADSS2, MROH6, TMEM229B, SEC23B, RPS29, SLC12A6, DUSP22, ECT2,
CD47, LTC4S, CARD9, PIGV, IMPA2, CNDP2, CACYBP, TRAPPC11, RWDD4, RPS16, CPXM1, GPN1, CCDC121, LUZP1, DRC7, PURA, AVIL, GMCL1, MRTFA, RMND1, HNRNPA2B1, CBX3, DCPH1, POLR3B, ELMO1,
ZBTB12, TARS3, STK33, GATAD2B, TPMT, KDM1B, PARN, SYK, ZNF438, PHAF1, TESMIN, AVPI1, CLTC, RECQL4, LRRC14, GNA11, ZNF446, FAM135A, PPCDC, AFTPH, LRRC34, TSLIG3C, PDIA5, LTB4R, INSC,
CHKA, DDAH1, NDRG1, SNX17, SETD5, EIF2B4, SH3GLB1, HEBP2, ESYT1, PROX2, BNIP3, POLI, PEX7, TFRC, YAF2, UBE2N, FZD5, TADA1, DAZAP1, SELPLG, ALAD, LZTR1, POLG2, INTS10, ST3GAL5,
ADORA2A, TM6SF1, CRELD2, ALG12, YY1, IFT70B, RNF138, RAD50, TNIP1, RESF1, ANKRD36C, EHD1, ATF1, SLC1A4, HNRNPLL, WDR4, PHF19, DENND1B, CDC42SE2, SANBR, ZNF500, ZNF8, RNF103, USP22, TMEM39B,
HENMT1, GDF5, CEP250, MANF, GADD45B, NELFA, ZNF76, PIGK, TRMT112, PRDX5, ZBTB25, ZBTB1, GRHL3, AGA, WDR1, HESX1, C1RL, APPL1, AGAP2, NUTF2, CENPT, PMS1, ORMDL1, ZNF692, ZBTB24,
DLX2, ZNF670, ATAD2B, MNS1, CD164, TWSG1, POLG, SLC17A5, TBL3, ANKRD12, SAXO1, RRAGA, TASOR, CHCHD1, FXR1, SLC16A6, USP16, KIT, KAT2B, RPRD1A, OCIAD1, RNF166, KAT8, GRB2, SIX5,
TMC8, SEC31A, ADNP, TBC1D10C, HECTD1, KIAA2013, POLR3G, MBLAC2, DENND6A, TMEM123, MTX2, FRAT2, ACAP2, LAP3, GZF1, PPP1R21, CCDC88B, TPGS1, PTGES2, GDI1, DNAJC10, COA6, USP48, OSGIN2, LRRC58,
CLIC4, TRPM6, TLR9, GPAT3, ANKRD13C, SGO2, USP28, LGALS1, SPIN4, PBRM1, GNL3, FMNL1, MLC1, APOBR, ERMP1, C5orf34, LRR1, CD2AP, C9orf72, SMARCD2, CAPZA2, DENND3, USP15, ANKLE2, SMIM15,
GLCCI1, KRABD3, CCNL1, DLX4, HSPE1-MOB4, HSPE1, HSPD1, MANBAL, CLDND2, NDUFS5, RFX8, CUX1, HNRNPA0, TMEM260, APMAP, SRBD1, MFAP4, PRCP, DDIAS, QSER1, ASH2L, CCL4, FCHSD2, PIK3CB, NADK,
ITPR2, PDCD11, ATP5MK, TCF12, IDS, RDX, LRRC8D, PALS1, MED25, FLVCR1, RIN1, USP4, COPS7A, RCC2, PTH2R, EVL, TNRC6A, COPB1, PPIB, MTHFR, CLCN6, CYRIB, CARMIL1, TMED2, OTUD1,
TRABD, NCF4, USH1G, OTOP2, ZFP62, SLC7A6OS, PRMT7, AMACR, CCDC112, MAPK14, CD33, GNPNAT1, LSS, MAT2A, GABPB1, BIN1, SPOP, PUM2, KDM3B, MAN2C1, DRAP1, C11orf68, GOLIM4, XPO6, PPP1CB

Factor: RUNX1T1 (RUNX1 partner transcriptional co-repressor 1)
